# glycine, serine and threonine metabolic pathway

Organism: Homo sapiens
Source: Rat Genome Database Pathway Ontology annotations
Evidence codes: IEA electronic annotation; ISO sequence orthology; TAS traceable author statement

Those metabolic reactions involved in the synthesis of glycine, serine and threonine and which are intimately connected with serine being synthesized from glycine and threonine.

Genes annotated directly (2):
- SHMT1 (serine hydroxymethyltransferase 1): TAS PMID:15671219; IEA from KEGG; ISO PMID:3110140
- SHMT2 (serine hydroxymethyltransferase 2): TAS PMID:15671219; IEA from KEGG; ISO PMID:3110140

Genes annotated directly: IEA from KEGG (30):
- CTH (cystathionine gamma-lyase)
- ALAS1 (5'-aminolevulinate synthase 1)
- GLYCTK (glycerate kinase)
- AOC2 (amine oxidase copper containing 2)
- AOC3 (amine oxidase copper containing 3)
- PSAT1 (phosphoserine aminotransferase 1)
- MAOA (monoamine oxidase A)
- AGXT (alanine--glyoxylate aminotransferase)
- GCAT (glycine C-acetyltransferase)
- ALDH7A1 (aldehyde dehydrogenase 7 family member A1)
- SRR (serine racemase)
- PSPH (phosphoserine phosphatase)
- GNMT (glycine N-methyltransferase)
- DAO (D-amino acid oxidase)
- GAMT (guanidinoacetate N-methyltransferase)
- DMGDH (dimethylglycine dehydrogenase)
- GLDC (glycine decarboxylase)
- SARDH (sarcosine dehydrogenase)
- CHDH (choline dehydrogenase)
- CBS (cystathionine beta-synthase)
- AMT (aminomethyltransferase)
- PIPOX (pipecolic acid and sarcosine oxidase)
- MAOB (monoamine oxidase B)
- DLD (dihydrolipoamide dehydrogenase)
- SDS (serine dehydratase)
- BHMT (betaine--homocysteine S-methyltransferase)
- AGXT2 (alanine--glyoxylate aminotransferase 2)
- PHGDH (phosphoglycerate dehydrogenase)
- GATM (glycine amidinotransferase)
- ALAS2 (5'-aminolevulinate synthase 2)

Identifier: PW:0000047
Parent terms: is a amino acid metabolic pathway (KEGG)
